Gene-disease associations from all sources, text mining included, DisGeNET
Organism: Homo sapiens
Each line gives the genes, then the name.

SMC1A -> Talus valgus
ABCA1 -> Tangier Disease Neuropathy
GFAP, OLIG2 -> Tanycytic ependymoma
DSP -> Tapered distal phalanges of finger
CFAP69, ARMC2 -> Tapered sperm head
CPT2, KIF2A, FIG4, DIMT1 -> Tapered toe
CTSC, LMNA, TRPS1, ZMPSTE24 -> Tapering pointed ends of distal finger phalanges
NGLY1 -> Tarsal sclerosis
EBP -> Tarsal stippling
FAS, OXT -> Taste Disorder, Anterior Tongue
FAS, OXT -> Taste Disorder, Posterior Tongue
FAS, OXT -> Taste Disorder, Primary
FAS, OXT -> Taste Disorder, Primary, Bitter
FAS, OXT -> Taste Disorder, Primary, Salt
FAS, OXT -> Taste Disorder, Primary, Sweet
FAS, OXT -> Taste Disorder, Secondary
FAS, OXT -> Taste Disorder, Secondary, Bitter
FAS, OXT -> Taste Disorder, Secondary, Salt
FAS, OXT -> Taste Disorder, Secondary, Sweet
FAS, OXT, TAS2R38, TAS1R3 -> Taste Disorders
TAS2R38, MGAM, CLEC5A, AGK, DENND11 -> Taste Perception (mental process)
TAS1R2, SCNN1B, TAS1R1, TAS1R3 -> Taste salty
PKD2L1, CACNA1C, TRPV4, PKD1L3 -> Taste sour
FAS, OXT -> Taste, Metallic
DNMT3A, NSD1 -> Tatton Brown Rahman syndrome
GDF1, YES1, CFC1, PTPN22 -> Taussig-Bing Anomaly
GM2A, GM2AP1, HEXA, HEXB, OGA -> Tay-Sachs Disease, AB Variant
HEXA -> Tay-Sachs Disease, Juvenile
HEXA, ARSA -> Tay-Sachs Disease, Variant B1
CPVL, VHLL -> Teat papillomatosis
SPECC1L, SPECC1L-ADORA2A -> Teebi syndrome
IL1RN, MSX2 -> Teeth, Endodontically-Treated
FERMT1 -> Telangiectases in sun-exposed and nonexposed skin
POLE, SLC2A10 -> Telangiectases of the cheeks
KIT -> Telangiectasia macularis eruptiva perstans
SOX18 -> Telangiectasia of extensor surfaces
PLXNA2, CNTF, GSTP1, HPGDS -> Telangiectasia of macula lutea
NAGA -> Telangiectasia of the oral mucosa
ANGPT2, SLC26A3 -> Telangiectatic focal nodular hyperplasia
IDH2 -> Telangiectatic osteosarcoma
